JARID2 (Homo sapiens): relations recorded in MSigDB transcription factor motif sets

JARID2 has its expression controlled by AR; BPTF; CEBPA; CEBPG; CRX; CUX1; DBP; EBF2; ELF1; ESRRA; FOXA1; FOXM1; FOXN1; FOXO4; GATA1; GATA4; GATA6; HNF1A; HOXA9; HSF2; IRF1; KAT2B; MAFG; MAZ; MEIS1.
JARID2 has its expression controlled by MYB; NKX2-1; NR1H3; ONECUT1; OR5I1; PAX4; PAX6; PBX1; PCBP1; PITX2; POU2F1; POU3F1; RELA; RORA; RXRB; SMAD3; SPI1; STAT1; STAT2; TFAP2A; TFAP2C; YY1; ZEB1; ZHX2.